Bcl3-Bcl10 complex
Mus musculus, Gene Ontology annotations

A protein complex containing Bcl3 and Bcl10, which forms when Akt1 is activated by TNF-alpha to phosphorylate Bcl10; the Bcl3-Bcl10 complex is translocated to the nucleus.

Identifier: GO:0032996
Parent terms: is a intracellular protein-containing complex
Aspect: cellular component
Evidence codes: IBA biological aspect of ancestor; IEA electronic annotation; ISO sequence orthology

Genes annotated directly (1):
- Bcl3 (B cell leukemia/lymphoma 3): part of, IBA; IEA; ISO
